Organism: Homo sapiens
Source: Enrichr library TISSUES Experimental 2025
Set type: genes or proteins expressed in a tissue or cell type
Resource: https://tissues.jensenlab.org/Search

Genes (815):
NDUFAF3, BEX3, EIF5AL1, DNAAF3, FDFT1, RPL6, LSM5, MCCD1, RAD9A, PPA2, ENY2, ZNF28, NPC2, MRFAP1, ACD, PRKCSH, RPL35, YWHAZ, RPS29, SEC11A, LUC7L3, EML6, ATP5PF, ATP5PO, PSMB1,
PPHLN1, NDUFA10, HMGA1, UGP2, SF3B6, CORO1A, RPL28, PRR13, ACTR3, RPL34, SH3D19, H1-10, PPP2R1A, RPL27A, SLC25A6, S100A9, ST13, GLUL, RPS17, RTN4, NARS1, HNRNPL, NDUFB11, GDI2, RTRAF,
HNRNPA2B1, LBR, LTA4H, ZFP36L2, PRRC2C, CALM2, RSF1, AMMECR1, CLTA, EEF2, SNRNP200, LSM7, EIF3D, DNTT, MRPS26, RPA3, RPS13, PDZD9, RPL39, ITM2A, BAG6, ARPC2, UBE2C, RAB23, PPP1CC,
GLRX5, POLR2B, ANXA1, NGRN, TOP1, PMPCB, POLR2G, MORF4L2, SRRM1, UQCRQ, CBX3, MEA1, COX5B, RPS16, H3-3B, GNB1, MRPL3, JUND, TMSB15B, TOMM7, UBE2E3, CD47, ECM2, RPS21, EIF3H,
SKP1, IDH2, ATP5F1A, AARS2, IFI16, SLC35E2B, SATB1, MANF, UQCR10, RAP1GDS1, ERH, RPL23, ZGRF1, SLC25A5, NDUFB6, GINS1, NDUFA13, UBA52, KMT2E, DACH1, BAHCC1, SRSF3, RPL11, ALDOC, SOAT2,
ELOC, HIF1A, EIF3I, MYRF, YWHAQ, H2AZ1, EIF3G, FAU, ANAPC11, RPS7, DCTN3, PSMA5, TBCA, CHD4, APRT, PJVK, YWHAB, AP2S1, SNRPA, GPX4, PSMB4, SNRNP48, POLR2L, ZC3H11A, RBFOX2,
RETSAT, MYBL2, PTDSS1, STARD7, ZNF207, SF3B5, TRA2B, SOX4, SLC6A17, EIF3CL, COX5A, SAE1, CWC22, MELK, SFTPA2, GSTP1, RACK1, CCT3, LAMTOR5, EIF3M, TFPT, CCND3, RPL9, NOB1, GNAQ,
S100A10, SLC38A2, GNA15, UBE2E1, SNRPB, NUSAP1, CALR, XRCC6, RPL8, RPS27L, SAP18, UCP2, HMGCS1, MYB, HNRNPD, PLEKHA7, HNRNPH3, UBC, PTGES3, DHX15, MSN, CNOT7, NDUFB4, CTBP1, RPL30,
HPRT1, CSE1L, ENO1, FBXO25, FADS2, ARPC5, MRPS5, TYMS, IARS1, NUF2, COPB1, RPL5, GNG5, FNBP4, RPS19, CANX, HMGN3, EIF4A2, BZW1, PGAM4, MKRN2, ENSA, CAP1, SSR2, SNRPG,
PPIB, ATP5F1E, CCT6A, EIF4B, SNF8, COX7B, PCM1, OCIAD1, GNL3, TPT1, NIPSNAP1, RPS9, CDC123, GANAB, CIMIP2A, SF3B1, SOD1, PPP2CA, KPNB1, TMA7, RFC4, HNRNPM, SRP9, NDUFB2, CDK5RAP3,
ROMO1, RPS15, KMT5C, ATP5F1B, KARS1, PSMD4, WDR6, TUBB, PCBP2, CDK2AP1, PSMA4, ZAP70, NREP, ACTR1B, COX4I1, VTA1, YARS1, CDKN3, NSA2, RSL24D1, XPNPEP3, NPM1, TMEM123, VDAC3, ZNF706,
GABARAP, POLR1D, CPNE1, ARHGAP45, GHITM, NUP50, ATP5PB, DNAJC5, BUD31, SDR39U1, SSRP1, STAU1, TCEA1, TLE5, SSBP1, ERP29, LAPTM5, RRM2, FANCI, PKM, CCNG1, MAD2L2, MAPRE1, IL2RG, CHCHD3,
FNBP1, ATP5PD, TRAM1, CLNS1A, ACTN1, ATIC, ZNF146, UBB, HNRNPH1, IMMT, NDUFS6, TMSB10, DDAH2, TOP2A, ALDH1A2, PSMA6, SARNP, LEF1, ISCU, TUBG1, NDUFB1, MAT2B, LSAMP, GMNN, MYL6,
SFPQ, HAX1, POGZ, TRIP12, TKT, FKBP1C, NDUFA12, RAN, TSPAN7, PSMA1, ATP1B3, NCOA4, DNMT1, SLC25A3, TRIM28, CCT2, MYL12A, ADD1, RPS11, PTP4A2, PLCD3, ARL6IP1, GINS2, ZWINT, POLE3,
LSM6, HDAC1, ARCN1, RPS28, PALM2AKAP2, EIF3E, CD1B, FASN, CMPK1, XPO1, NDUFC2, HINT1, EDF1, SRSF6, SNAPIN, RPL22, DYNLL1, FTH1, MPC2, CD3D, FNTA, RPS27A, CAPRIN1, TMBIM6, SNRPD3,
TIAL1, NHP2, RWDD1, MAT2A, XRCC5, RNF4, PRDX1, TUFM, AARS1, TPI1, JTB, HNRNPR, PRAM1, PRICKLE4, GMPS, NAP1L1, SRSF1, PFDN5, HNRNPAB, LSM4, CBX5, DEK, SPATA9, SMDT1, UBA2,
LDHA, IDH3B, RTL6, RPS20, SUMO1, NASP, CAMK2N2, PRDX2, UFC1, HSP90AA1, EIF3L, MYL12B, PSMD14, TFDP2, KNTC1, SUCLG1, CLIC1, CBX1, NOP53, TTBK1, BUB1B, RPAIN, APMAP, SEC61B, MORF4L1,
CCNB2, HLTF, SCOC, RPL37A, MLH1, TIMMDC1, AKR1B1, DDOST, NDUFB9, SNX32, PARK7, PRC1, ELOVL5, RTCB, ARHGDIB, TRIR, SUZ12, ARMCX6, RPN2, GNPAT, PSMB2, NUP210L, UBE2D3, ILF3, ATP5MC3,
HNRNPK, ATP5MJ, UQCRFS1, CCT5, NDUFS5, HNRNPA0, GSTO1, SRSF5, WDR83OS, PILRB, H3-5, UBR7, RCBTB2, H2AZ2, NDUFV2, CKAP5, GLO1, MMADHC, DKC1, UBE2V1, MCM7, EIF3K, NDUFAB1, SUPT16H, MYO10,
TFRC, COX6A1, SNX22, EPB41L5, ARF5, COX8A, DNAJA1, SRSF9, COX6B1, FAT1, ATP6V1F, FBL, NME4, TMEM14B, DYNLRB1, CENPM, PSMB3, FDPS, CSTB, EIF1, OVOL3, DDX55, COMMD3, ARPC3, NAE1,
TUBA1A, SEPTIN7, UBA1, H2AX, UFD1, SNRPB2, SUB1, CAPNS1, KPNA2, HSPE1, NSD2, BCL11B, CKS2, NPPC, YBX1, PSMD8, ATP5MF, ADSL, RPS5, TRPV6, COX6C, GABARAPL2, LIME1, HSPA8, LDHD,
EEF1D, PSME1, PDCD6IP, DPM1, RPL27, CNBP, HMGN1, UQCRB, NOLC1, WDR82, LSM3, SRP14, ESD, PCBP1, RACGAP1, MCM5, SEC61G, PSMB6, APEX1, SRSF2, DPEP3, LASP1, TPX2, SARS1, RRM1,
SARAF, MDH2, RPS15A, ADAM10, YME1L1, SNRPD2, FAM133A, RHOH, COPS6, HNRNPH2, HNRNPDL, RNPS1, NUCB2, EVL, EEF1B2, MYL6B, RPL32, RPS23, TMSB4X, ZNF786, SH2D1A, RPL37, CDC25B, NDUFV1, COXFA4,
RBBP7, BNIP3L, EIF1B, YTHDF1, PFN1, LRRC47, LONP1, TXNL1, NDUFB8, OLA1, AHCY, CENPH, CXCR4, NOP2, KIF20B, SET, NME2, ATXN10, ARV1, IGFBP2, NDUFA1, ATP5MK, CHI3L2, HNRNPU, COX7A2L,
CUTA, FKBP1A, CCT7, SNRPF, RPLP2, SMARCE1, EIF4A1, CPSF7, CD99, SUGT1, ARGLU1, RBM39, MRPL23, TMEM230, SCAND3, BEX2, RAB11A, PCNP, UBL5, B2M, EIF4H, POLR2F, MTHFD2, NONO, PITPNM1,
NOP10, PSME2, RANBP1, SF3B2, EIF2S2, PSMG2, LRRC59, MRPL57, DDIT4, POMP, UQCRH, HSPA5, SRSF4, MYC, SRMS, MTCH1, RHOA, VIM, PRDX5, TIMM8B, LSM1, CYFIP2, CS, GGCT, MUSK,
RPL18A, RPS25, DDX39A, SLC25A21, COX7A2, JPT1, DDX46, GTF2A2, PABPC4, RPL10A, EIF3F, RING1, RPL19, PSMB7, UBE2T, SERP1, TOMM40, RPS3A, LCK, USP48, TXNRD1, RPL35A, USP11, SNU13, ASS1,
CD164, RPS18, INO80B, OAZ1, UQCRC1, ITM2B, VPS52, LAMTOR1, RIBC1, SINHCAF, ACLY, SLIRP, RPS8, EIF4A3, NDUFA11, MYH10, BUB3, CCT8, DCTN2, CYCS, PCLAF, VIRMA, MRPL52, NEDD8, RPS24,
YWHAE, ZMIZ1, MTIF3, VBP1, TEX35, SSR4, RPL14, ADA, AGAP3, SLBP, RPS14, PGK1, HSPD1, VRK1, CALM3, PEBP1, HNRNPA3, NRN1, RPLP1, RPL18, ZFAND2B, INSIG1, CDK1, SELENOW, CLTC,
RPL4, RPLP0, FAM111A, CSNK2B, SEPTIN9, RAD21, MCM3, ANP32B, SCD, PHB2, IRAK1, ELAVL1, RPS3, WDR1, IFI35, DUT, PAICS, CD3E, PSMC1, GARS1, CCDC73, MACROH2A1, HSP90B1, DDX5, RPS6,
U2AF1, RPL36A, HNRNPUL1, CENPU, FABP5, UBE2S, SLC7A5, RALY, NDUFB10, ZCRB1, SNRPC, NOP56, RPL38, CYB5R3, SRSF11, GGACT, DDX17, ATF4, DDX1, RPS26, PITPNB, CALCOCO2, METTL9, ATP5MC2, PSMA3,
HNRNPC, SEMA4D, PCNA, RPL36AL, RAP1B, ARL6IP4, SPCS1, QARS1, NUP93, SPCS2, MTPN, ABRACL, MCM6, RPS4X, CKS1B, ANP32E, EIF4G2, WNT3A, MAD2L1, TOMM20, ADAR, SERBP1, FUS, PSMC2, PDAP1,
PUF60, SPINT2, HMGB2, CCT4, VDAC2, CARHSP1, BANF1, SNW1, PAGE3, NDUFC1, KIF23, SF1, PPA1, P4HB, HSP90AB1

Gene list: T-LYMPHOBLASTIC LEUKEMIA CELL LINE
